Set: negative regulation of transcription by competitive promoter binding
Species: Homo sapiens
Database: Harmonizome dataset GO Biological Process Annotations 2025
Description: Any process that stops, prevents, or reduces the frequency, rate or extent of DNA-dependent transcription using a mechanism that involves direct competition for interaction with a promoter binding site. (Gene Ontology, GO_0010944)
Link: http://amigo.geneontology.org/amigo/term/GO:0010944
Set type: biological process
Association: gene-biological process associations from curated gene annotations
Measurement: association by literature curation

Genes (13):
HHEX, DACH1, BHLHE41, MUC1, TFAP2A, CREB1, MAD2L2, HDAC4, SMAD7, PHB1, HDAC2, KDM2A, OVOL2
